Disease: cataract 39 multiple types
Species: Mus musculus
Database: Rat Genome Database disease ontology annotations
Description: A cataract that has material basis in heterozygous mutation in the CRYGB gene on chromosome 2q34.
Identifier: DOID:0110236
Synonyms: autosomal dominant cataract 39 multiple types; autosomal dominant cataract, multiple types 2; CTRCT39
Parent terms: is a autosomal dominant disease; is a cataract
Evidence codes: IAGP association of genotype and phenotype; ISO sequence orthology

Genes annotated directly (1):
- Crygb (crystallin, gamma B): IAGP from MouseDO; ISO from OMIM
